GO0002260 lymphocyte homeostasis
Mus musculus, miEAA, miRWalk GO mature

microRNAs (27):
mmu-let-7b-5p, mmu-miR-106b-5p, mmu-miR-10a-5p, mmu-miR-124-3p, mmu-miR-15a-5p, mmu-miR-16-5p, mmu-miR-17-5p, mmu-miR-181a-1-3p, mmu-miR-181a-5p, mmu-miR-190a-5p, mmu-miR-195a-5p, mmu-miR-19b-3p, mmu-miR-210-3p, mmu-miR-21a-5p, mmu-miR-221-3p, mmu-miR-24-3p, mmu-miR-29b-3p, mmu-miR-30e-5p, mmu-miR-324-3p, mmu-miR-340-5p, mmu-miR-34a-5p, mmu-miR-34c-5p, mmu-miR-375-3p, mmu-miR-449a-5p, mmu-miR-497a-5p,
mmu-miR-503-5p, mmu-miR-541-5p
